Organism: Mus musculus
Source: miEAA, miRBase Cluster precursor

microRNAs (2):
mmu-mir-9769, mmu-mir-3569

microRNA set: chr7 30552828 30589437
